GO term: phospholipid biosynthetic process
Species: Candida parapsilosis CDC317
Database: Gene Ontology annotations
Description: The chemical reactions and pathways resulting in the formation of a phospholipid, a lipid containing phosphoric acid as a mono- or diester.
Identifier: GO:0008654
Synonyms: phospholipid anabolism; phospholipid biosynthesis; phospholipid formation; phospholipid synthesis
Parent terms: is a phospholipid metabolic process; is a lipid biosynthetic process; is a organophosphate biosynthetic process
Child terms with annotated genes: isopentenyl diphosphate biosynthetic process (2); glycerophospholipid biosynthetic process (13)
Aspect: biological process
Evidence codes: IEA electronic annotation

Genes annotated directly: acts upstream of or within, IEA (8):
CHO1 CPAR2_500260 PSD1 CPAR2_109550 PSD2 SLC1 INO1 CPAR2_703140

Further genes annotated to more specific terms (11):
- PTH1 (putative phosphatidate cytidylyltransferase)
- SPT14 (phosphatidylinositol N-acetylglucosaminyltransferase)
- PLD1 (phospholipase D)
- MVD (diphosphomevalonate decarboxylase)
- CPAR2_603180 (uncharacterized protein)
- VPS34 (phosphatidylinositol 3-kinase)
- CPAR2_302800 (uncharacterized protein)
- CPAR2_100720 (uncharacterized protein)
- HMG1 (hydroxymethylglutaryl-CoA reductase (NADPH))
- CPAR2_503430 (uncharacterized protein)
- CPAR2_502080 (uncharacterized protein)
